microRNA set: EPHA5
Species: Homo sapiens
Database: miEAA, miRTarBase mature

microRNAs (14):
- hsa-miR-1277-5p
- hsa-miR-147a
- hsa-miR-181a-5p
- hsa-miR-190a-3p
- hsa-miR-223-5p
- hsa-miR-297
- hsa-miR-34a-5p
- hsa-miR-5010-3p
- hsa-miR-5011-5p
- hsa-miR-511-3p
- hsa-miR-567
- hsa-miR-574-5p
- hsa-miR-6818-5p
- hsa-miR-6867-5p
